# nuclear exosome (RNase complex)

Organism: Candidozyma auris
Source: Gene Ontology annotations
Aspect: cellular component
Evidence codes: IEA electronic annotation

A ribonuclease complex that has 3-prime to 5-prime processive and distributive hydrolytic exoribonuclease activity and endoribonuclease activity, producing 5-prime-phosphomonoesters. Participates in a multitude of cellular RNA processing and degradation events preventing nuclear export and/or translation of aberrant RNAs. Restricted to processing linear and circular single-stranded RNAs (ssRNA) only. RNAs with complex secondary structures may have to be unwound or pre-processed by co-factors prior to entering the complex, esp if the 3-prime end is structured.

Genes annotated directly (1):
- CJI97_003948: part of, IEA

Identifier: GO:0000176
Synonyms: eukaryotic exosome multienzyme ribonuclease complex; nuclear exosome (ribonuclease complex); nuclear exosome multienzyme ribonuclease complex
Parent terms: is a exosome (RNase complex); is a nuclear protein-containing complex; part of nuclear lumen
